Organism: Homo sapiens
Source: Enrichr library BioPlex 2017
Set type: proteins that physically interact with the named protein or belong to its complex
Resource: http://bioplex.hms.harvard.edu/

Genes (17):
- EIF3M (eukaryotic translation initiation factor 3 subunit M)
- EIF3I (eukaryotic translation initiation factor 3 subunit I)
- RSPH9 (radial spoke head component 9)
- GPBP1L1 (GC-rich promoter binding protein 1 like 1)
- EIF3H (eukaryotic translation initiation factor 3 subunit H)
- EIF3A (eukaryotic translation initiation factor 3 subunit A)
- EIF3G (eukaryotic translation initiation factor 3 subunit G)
- EIF3L (eukaryotic translation initiation factor 3 subunit L)
- EIF3C (eukaryotic translation initiation factor 3 subunit C)
- EIF3F (eukaryotic translation initiation factor 3 subunit F)
- EIF3B (eukaryotic translation initiation factor 3 subunit B)
- PRRC2B (proline rich coiled-coil 2B)
- EIF3K (eukaryotic translation initiation factor 3 subunit K)
- EIF3D (eukaryotic translation initiation factor 3 subunit D)
- PSMD12 (proteasome 26S subunit, non-ATPase 12)
- EIF4A1 (eukaryotic translation initiation factor 4A1)
- EIF3CL (eukaryotic translation initiation factor 3 subunit C like)

Gene set: EIF3E
